# leptin receptor activity

Organism: Gallus gallus
Source: Gene Ontology annotations
Aspect: molecular function
Evidence codes: IEA electronic annotation

Combining with the fat-cell specific hormone leptin and transmitting the signal from one side of the membrane to the other to initiate a change in cell activity.

Genes annotated directly (1):
- LEPR (leptin receptor): enables, IEA

Identifier: GO:0038021
Parent terms: is a cytokine receptor activity
